Organism: Homo sapiens
Source: ChEA3 tissue library, endocrine glands
Content: genes co-expressed with the factor in samples of this tissue

Co-expressed genes (300):
AB019438.66 KRTAP3-3 RP11-289I10.3 RP11-893G17.4 RP11-164N20.2 CDY11P CTD-2535P7.2 RP11-521F1.1 RP11-524L6.3 RP11-651H2.1 RP5-945F2.1 AC018865.11 RP11-79J24.1 OR8U8 RP11-131J4.12 RP11-432M8.3 RPP40P2 TUBB4BP1 RP11-335M9.1 ABC12-47043100G14.2 ABC8-43014700C16.1 ABHD17AP7 AC005042.1 AC005626.3 AC005794.1
AC006070.12 AC006133.3 AC006160.8 AC006328.1 AC006335.10 AC006335.6 AC006366.3 AC006390.4 AC006445.1 AC006499.9 AC006989.2 AC007115.3 AC007322.1 AC007322.5 AC007322.7 AC007742.3 AC007967.2 AC007967.4 AC008622.1 AC008641.1 AC008834.2 AC009121.1 LINC03052 AC009491.2 AC009892.2
AC009947.2 AC009963.4 AC009969.1 AC010086.5 AC010141.6 AC010141.8 AC010154.2 AC010492.4 AC010518.2 AC010518.3 AC011380.1 AC012005.2 AC012306.2 AC012363.1 AC015818.6 AC016734.1 AC017019.1 AC018902.1 AC022210.1 AC026449.1 AC055866.1 AC063956.1 AC063956.2 AC069499.1 AC073130.2
AC078974.2 AC087499.8 AC087651.1 AC087651.2 AC091304.1 AC092601.1 AC092628.3 AC097463.2 AC098784.1 AC103563.6 AC104581.1 AC105009.1 AC114755.2 AC126407.1 AC127391.3 AC133104.2 AC137675.1 AF196972.10 AF228730.5 AF254982.2 AL049872.1 AL133475.1 AL135842.1 AL138751.1 AL158839.1
AL162426.1 AL353997.11 AL356135.1 AL645922.1 AP000457.2 AP000567.27 AP001506.1 AP001888.1 AP006294.2 BPY2 BPY2B BPY2C BPY2DP BTG4P1 BX682235.1 CCND3P2 CDRT15P2 CDY10P CDY15P CDY17P CDY18P CDY19P CDY1B CDY20P CDY22P
CDY2B CDY3P CDY5P CDY8P CDY9P CH17-184J24.2 CH17-184J24.3 CH17-184J24.4 CH17-184J24.5 CH17-220P3.1 CH17-220P3.2 CH17-220P3.3 CH17-223I5.10 CH17-223I5.7 COL11A2P1 COX5BP8 CR753845.1 CR759815.1 CR847794.1 CRIP1P1 CRYGGP CST12P CST2P1 CST9LP1 CT476828.1
CT476828.10 CT476828.12 CT476828.13 CT476828.14 CT476828.15 CT476828.16 CT476828.17 CT476828.18 CT476828.19 CT476828.2 CT476828.23 CT476828.24 CT476828.25 CT476828.3 CT476828.4 CT476828.6 CT476828.7 CT476828.8 CT476828.9 CT47A10 CT47A2 CT47A3 CT47A4 CT47A5 CT47A8
CT47A9 CTB-23I7.2 CTC-258N23.3 CTC-394G3.2 CTC-550B14.10 CTD-2031P19.4 CTD-2054H24.1 CTD-2057D4.2 CTD-2060F24.1 CTD-2132H18.3 CTD-2194M22.1 CTD-2230M5.1 CTD-2331H12.9 CTD-2358C21.2 CTD-2538G9.3 CTD-2616J11.15 CTD-3073N11.7 CTD-3216D2.4 CYCSP12 CYCSP42 CYCSP46 CYP2C56P CYP3A137P CYP3A54P DASS-23B5.2
DEFB104A DEFB104B DEFB105B DEFB106B DEFB113 DEFB114 DLGAP5P1 DNAJC19P2 DNAJC19P3 DUX4L1 DUX4L2 DUX4L3 DBET DUX4L5 DUX4L6 FGFR1OP2P1 FKBP4P8 GAPDHP17 GEMIN2P1 GNG5P1 GPM6BP1 GPM6BP2 GS1-309P15.3 GS1-388B5.6 GS1-388B5.8
GU182338.2 GU182339.6 GU182343.5 GU182352.6 GU182353.5 GU182354.3 GU182354.5 GU182355.5 GU182357.5 GU182358.3 GU182360.3 HCG19P HIGD1AP15 HLA-DQB3 HLA-N HMGA1P6 HMGB1P22 HPRT1P3 HSFY5P HSFY6P HSFY7P HSFY8P HSPE1P24 IGHD1-1 IGHD1-14
IGHD1-20 IGHD1-26 IGHD1-7 IGHD1OR15-1A IGHD1OR15-1B IGHD2-21 IGHD2OR15-2A IGHD2OR15-2B IGHD4-11 IGHD4-17 IGHD4-23 IGHD4-4 IGHD4OR15-4A IGHD4OR15-4B IGHD5-12 IGHD5-18 IGHD5-24 IGHD5-5 IGHD5OR15-5A IGHD5OR15-5B IGHD6-13 IGHD6-19 IGHD6-25 IGHD6-6 IGHD7-27
IGHV1OR16-2 IGHV3-50 IGHVII-1-1 IGHVII-22-1 IGHVII-33-1 IGHVII-40-1 IGHVII-49-1 IGHVII-51-2 IGHVII-53-1 IGHVII-62-1 IGHVII-67-1 IGHVII-74-1 IGHVIII-13-1 IGHVIII-22-2 IGHVIII-25-1 IGHVIII-26-1 IGHVIII-47-1 IGHVIII-5-1 IGHVIII-5-2 IGHVIII-67-3 IGHVIV-44-1 IGKV2-23 IGKV2D-36 IGKV3-25 IGKV3-34

Transcription factor: LEUTX (leucine twenty homeobox)
